SSB K562
Homo sapiens, ENCODE eCLIP, as collected in the RBP Gene Set Collection v1.0

Content: genes whose RNA carries reproducible eCLIP peaks of the protein in the named cell line

Bound RNAs (109):
- TTL (tubulin tyrosine ligase)
- PPIL2 (peptidylprolyl isomerase like 2)
- ITGA5 (integrin subunit alpha 5)
- RNU6ATAC2P (RNA, U6atac small nuclear 2, pseudogene)
- SENP3-EIF4A1 (SENP3-EIF4A1 readthrough (NMD candidate))
- MORF4L1 (mortality factor 4 like 1)
- LINC01962 (long independently transcribed non-coding RNA 1962)
- POLG-DT (POLG divergent transcript)
- CHD8 (chromodomain helicase DNA binding protein 8)
- LIMD1-AS1 (LIMD1 antisense RNA 1)
- RN7SKP175 (RN7SK pseudogene 175)
- SART1 (spliceosome associated factor 1, recruiter of U4/U6.U5 tri-snRNP)
- PPAN-P2RY11 (PPAN-P2RY11 readthrough)
- KPNA4 (karyopherin subunit alpha 4)
- HGS (hepatocyte growth factor-regulated tyrosine kinase substrate)
- VTRNA1-2 (vault RNA 1-2)
- GRTP1 (growth hormone regulated TBC protein 1)
- SNHG20 (small nucleolar RNA host gene 20)
- ARMH4 (armadillo like helical domain containing 4)
- SNRPB (small nuclear ribonucleoprotein polypeptides B and B1)
- RN7SKP230 (RN7SK pseudogene 230)
- RPL23A (ribosomal protein L23a)
- SCARNA7 (small Cajal body-specific RNA 7)
- RBMX (RNA binding motif protein X-linked)
- TMEM107 (transmembrane protein 107)
- RNU6ATAC (RNA, U6atac small nuclear)
- SNORD100 (small nucleolar RNA, C/D box 100)
- SEC14L1 (SEC14 like lipid binding 1)
- EIF4A1 (eukaryotic translation initiation factor 4A1)
- PTCD3 (pentatricopeptide repeat domain 3)
- GMPR (guanosine monophosphate reductase)
- SNRNP70 (small nuclear ribonucleoprotein U1 subunit 70)
- SH2B1 (SH2B adaptor protein 1)
- SNHG32 (small nucleolar RNA host gene 32)
- SEC31A (SEC31 homolog A, COPII component)
- THAP9-AS1 (THAP9 antisense RNA 1)
- SNHG12 (small nucleolar RNA host gene 12)
- DDX39B (DExD-box helicase 39B)
- RPL7A (ribosomal protein L7a)
- SCARNA9 (small Cajal body-specific RNA 9)
- SNORD4A (small nucleolar RNA, C/D box 4A)
- PTPN23 (protein tyrosine phosphatase non-receptor type 23)
- SCARNA16 (small Cajal body-specific RNA 16)
- RPS3 (ribosomal protein S3)
- SNHG16 (small nucleolar RNA host gene 16)
- PPAN (peter pan homolog)
- HSPG2 (heparan sulfate proteoglycan 2)
- SNORD15A (small nucleolar RNA, C/D box 15A)
- ZFAS1 (ZNFX1 antisense RNA 1)
- SNORD97 (small nucleolar RNA, C/D box 97)
- ATP6V1G2-DDX39B (ATP6V1G2-DDX39B readthrough (NMD candidate))
- SNORD10 (small nucleolar RNA, C/D box 10)
- VTRNA2-1 (vault RNA 2-1)
- GAS5 (growth arrest specific 5)
- BCR (BCR activator of RhoGEF and GTPase)
- SNORD118 (small nucleolar RNA, C/D box 118)
- LLGL2 (LLGL scribble cell polarity complex component 2)
- RN7SKP255 (RN7SK pseudogene 255)
- CKAP5 (cytoskeleton associated protein 5)
- VTRNA1-3 (vault RNA 1-3)
- SCARNA10 (small Cajal body-specific RNA 10)
- HEATR3 (HEAT repeat containing 3)
- SNORD1B (small nucleolar RNA, C/D box 1B)
- SNORD71 (small nucleolar RNA, C/D box 71)
- SNORD94 (small nucleolar RNA, C/D box 94)
- MIR3648-1 (microRNA 3648-1)
- LUC7L2 (LUC7 like 2, pre-mRNA splicing factor)
- RMRP (RNA component of mitochondrial RNA processing endoribonuclease)
- FMC1 (formation of mitochondrial complex V assembly factor 1)
- SNORD1A (small nucleolar RNA, C/D box 1A)
- VTRNA1-1 (vault RNA 1-1)
- PLCB3 (phospholipase C beta 3)
- TIMM13 (translocase of inner mitochondrial membrane 13)
- SNORD61 (small nucleolar RNA, C/D box 61)
- UBE2I (ubiquitin conjugating enzyme E2 I)
- SHF (Src homology 2 domain containing F)
- RPS8 (ribosomal protein S8)
- TROAP (trophinin associated protein)
- MST1R (macrophage stimulating 1 receptor)
- KCTD2 (potassium channel tetramerization domain containing 2)
- RPS12 (ribosomal protein S12)
- SNORD9 (small nucleolar RNA, C/D box 9)
- SNORD48 (small nucleolar RNA, C/D box 48)
- STRN4 (striatin 4)
- NCAPD2 (non-SMC condensin I complex subunit D2)
- CUX1 (cut like homeobox 1)
- CEP295 (centrosomal protein 295)
- SNORD12 (small nucleolar RNA, C/D box 12)
- RIPOR3 (RIPOR family member 3)
- PIEZO1 (piezo type mechanosensitive ion channel component 1 (Er blood group))
- SNHG5 (small nucleolar RNA host gene 5)
- SNORD14B (small nucleolar RNA, C/D box 14B)
- SNORD67 (small nucleolar RNA, C/D box 67)
- LINC00240 (long independently transcribed non-coding RNA 240)
- SNORD99 (small nucleolar RNA, C/D box 99)
- RPS13 (ribosomal protein S13)
- ERCC1 (ERCC excision repair 1, endonuclease non-catalytic subunit)
- MICALL2 (MICAL like 2)
- SMIM1 (small integral membrane protein 1 (Vel blood group))
- AGBL5 (AGBL carboxypeptidase 5)
- SESN2 (sestrin 2)
- EIF4G2 (eukaryotic translation initiation factor 4 gamma 2)
- AP1G1 (adaptor related protein complex 1 subunit gamma 1)
- SNORD36C (small nucleolar RNA, C/D box 36C)
- SNORD8 (small nucleolar RNA, C/D box 8)
- ELF1 (E74 like ETS transcription factor 1)
- SNORD3B-1 (small nucleolar RNA, C/D box 3B-1)
- RPPH1 (ribonuclease P RNA component H1)
- SNORD46 (small nucleolar RNA, C/D box 46)
